Disease: mucolipidosis III alpha/beta
Species: Mus musculus
Database: Alliance of Genome Resources disease annotations
Description: A mucolipidosis that has material basis in mutation in the gene encoding the alpha/beta-subunits precursor gene of GLcNAc-phosphotransferase.
Identifier: DOID:0080071
Synonyms: ML III; ML IIIA; ML III alpha/beta; mucolipidosis III; mucolipidosis IIIA; mucolipidosis type 3 A
Parent terms: is a autosomal recessive disease; is a mucolipidosis; is a glycoproteinosis
Evidence codes: IEA electronic annotation

Associated genes (1):
- Gnptab (N-acetylglucosamine-1-phosphate transferase, alpha and beta subunits): implicated via orthology, IEA based on GNPTAB (Hsa)
